GO0016585 chromatin remodeling complex
Homo sapiens, miEAA, miRWalk GO mature

microRNAs (55):
- hsa-let-7a-5p
- hsa-let-7b-5p
- hsa-let-7c-5p
- hsa-let-7e-5p
- hsa-let-7f-5p
- hsa-miR-1-3p
- hsa-miR-100-5p
- hsa-miR-101-3p
- hsa-miR-106b-5p
- hsa-miR-1226-3p
- hsa-miR-130a-3p
- hsa-miR-130b-3p
- hsa-miR-145-5p
- hsa-miR-16-5p
- hsa-miR-181a-5p
- hsa-miR-181b-5p
- hsa-miR-186-5p
- hsa-miR-18a-5p
- hsa-miR-18b-5p
- hsa-miR-192-5p
- hsa-miR-193b-3p
- hsa-miR-199a-5p
- hsa-miR-19a-3p
- hsa-miR-19b-3p
- hsa-miR-206
- hsa-miR-20a-5p
- hsa-miR-20b-5p
- hsa-miR-21-5p
- hsa-miR-215-5p
- hsa-miR-22-3p
- hsa-miR-221-3p
- hsa-miR-222-3p
- hsa-miR-223-3p
- hsa-miR-25-3p
- hsa-miR-26a-5p
- hsa-miR-26b-5p
- hsa-miR-29b-3p
- hsa-miR-302c-3p
- hsa-miR-30a-5p
- hsa-miR-30b-5p
- hsa-miR-32-5p
- hsa-miR-324-3p
- hsa-miR-335-5p
- hsa-miR-340-5p
- hsa-miR-34a-5p
- hsa-miR-423-3p
- hsa-miR-425-5p
- hsa-miR-484
- hsa-miR-505-5p
- hsa-miR-615-3p
- hsa-miR-7-5p
- hsa-miR-744-5p
- hsa-miR-92a-3p
- hsa-miR-92b-3p
- hsa-miR-93-5p
